Organism: Homo sapiens
Source: ChEA3 tissue library, skin
Content: genes co-expressed with the factor in samples of this tissue

Co-expressed genes (300):
CHD4, DCAF8, INTS3, PLCG1, URB1, WASH5P, RBM15, RBM12, SUGP2, LIG3, TRRAP, KNTC1, CHRNB2, PHB2, GTF2I, PDPR, EPB41, ADGRV1, PPP1R9A, POU2F1, ZNF496, SFSWAP, TICRR, SLC16A6P1, CHD8,
DDX17, HEATR1, STX16-NPEPL1, TTLL4, PHYKPL, ZNF207, UBR4, WDR33, ADAM22, DHX15, PRKDC, RP11-848G14.5, DIDO1, GOLGA2P7, ZNF551, ZDHHC11, SF3B3, ZNF589, RP11-124L9.2, DIPK1B, NSUN5P1, PDCD11, NSD1, ACIN1, ACVR2B,
UBR5, MDN1, PCDHA11, BIRC6, DDB1, ZNF646, USP19, RP11-344E13.1, NUP205, DDX11, ERBB3, NR2C2, SETD5, PAN2, EWSR1, POGK, CELSR3, PCDHA2, DMTF1, CHD6, SNX18P3, FAM186B, DIS3, MSI2, TAS2R3,
CEP85, PCDHA3, STAG3, NFE2L3, JRK, RHPN1, PARP8, TTI1, PTPRS, CHD7, SNRNP200, DHX9, HUWE1, RP11-262H14.5, TRA2B, COL9A3, IGF2BP1, TMPRSS5, ZKSCAN8, PHLPP1, ZMYND8, MTOR, SFMBT2, BTBD3, CHML,
CTBP2P8, RYR2, FUBP1, SORCS1, PCDHA8, GCN1, OGT, CPSF6, CNOT1, PODXL2, POLE, NUP210, EHMT1, XPO5, NOS1AP, CBX2, WSCD1, SPRY4, LRP6, INPP4A, PHB1P13, OR6L2P, FAR2P2, PSPC1, TMEM63A,
ADGRL1, RFWD3, POLR1A, BTAF1, KNOP1, TNRC6A, SMG1P3, KDM1A, USP24, AMBRA1, RP11-488L18.4, SMG5, THADA, PLCG2, CAND1, RP11-1415C14.3, MSH6, ZNF687, KIAA0319L, PFAS, TBX10, RBM5, ICE1, SFPQ, RP11-746P2.3,
CEP192, POLA1, IPO9, TMTC2, WDR27, DPY19L3, AC124312.1, DNHD1, GTPBP1, TMEM178B, GTF3C1, HERC2, ZNF608, LRP8, NBPF5P, DENND11, ZNF562, TASOR2, TIGD1, SMG1P5, PES1P1, TUBB8P1, ACACA, EPHA3, MYSM1,
DHX30, BICD1, ILF3, XPO1, HPN, CRISPLD1, MCM3AP, RCC2, PHF12, MZF1, DCAF16, ST6GAL1, TAS2R30, MTAP, ZNF638, PYGO2, ATR, FOXR2, SLC2A3P4, RP11-299H22.3, USP34, AKAP8L, SOX5, CLK3, AGTPBP1,
TRAPPC9, HTT, MED15P1, SLC25A29, BRD9, MYH13, OR5AW1P, BLTP2, IGF2BP3, ZBTB37, RP11-206L10.2, AKAP8P1, RP11-674I16.1, SLC25A24P2, ATM, ENHO, OR10D3, KDM3B, TSPAN33, MED15P7, RBM12B, SMG1P1, ARHGEF11, WDR6, RP11-702C7.1,
OR51I2, CTD-2269E23.3, ALK, CTD-2319I12.3, CELF1, TP53TG5, ERVW-1, OR51Q1, UNC80, OR8D1, OR13G1, DOCK4, DNM1, FAR2P4, OR51B8P, RP11-1070B7.3, FAM27E3, RP11-206L10.17, RP11-178D12.2, SPATA31C2, PCNX1, AMER1, PHF21B, OR52D1, TLE1,
OR8D2, RP11-536C10.10, PMPCAP1, RP11-335E8.1, RP11-17E4.1, KRT8P29, SLC5A3, MAN2C1, CLPSL1, OR8G2P, HIC2, EIF3FP1, AC009310.1, OR10A2, PRPF8, SUCLA2P2, TOP3A, NTN3, MTR, TPTE, SNX18P8, HECTD4, SF3B1, MAU2, OR8B8,
OR51I1, ARHGAP4, HERC2P2, RP11-263C24.3, MEGF11, OR8G3, NFYAP1, COQ8A, SNX18P12, CTD-2230M5.3, BNIP3P24, NKTR, OR51B6, GTF2IP13, CCDC144NL, ANAPC1, MYH4, OR51J1, LIMD1, PRR14L, ANAPC5, RP11-601H16.1, AVPR2, SLFNL1, OR51M1

Transcription factor: SETDB1 (SET domain bifurcated histone lysine methyltransferase 1)
